Organism: Homo sapiens
Source: Enrichr library Rummagene transcription factors
Set type: gene sets mined from supplementary tables of open-access papers
Resource: https://rummagene.com/

Genes (172):
DSG2, SLC37A2, BDH1, PUF60, RPRD2, PLEC, CYLD, TWF1, PIMREG, SULF2, ZBTB14, THBS1, AKIP1, TSPYL6, ATP2C1, MORF4L1, PTK2B, KRT8, TNFRSF10B, GPRC5A, IGFBP6, INHBA, CMTM7, APOBEC3B, TNFSF10,
AP4B1, MTRR, APOBEC3F, NDRG2, PHF19, ARMC10, LYSMD4, IKBKG, H3-3A, TVP23C-CDRT4, KCTD2, TNFRSF10D, PLAGL1, KAT5, RAD17, TOB1, PCGF5, FGFRL1, ANLN, STON1-GTF2A1L, CDC25B, PRKAB2, MEF2B, KRT19, XRCC3,
IP6K2, ATL3, ASS1, TIMP3, POLE3, KCNN4, MAPK3, TCAIM, CD46, YEATS4, CCND1, KRT15, ZP3, ADAM19, DSG4, ST3GAL3, RIOK3, MEPCE, RNF38, GUK1, TNFRSF10A, RPAIN, POLR1D, PTHLH, DNASE1L1,
GABRP, PDHX, PPP1R12A, MICAL1, SLC35B2, EGR1, CYBRD1, TVP23C, CIART, THRA, ARL6IP6, PLPP2, MICOS10-NBL1, RNF14, ELF4, TMEM14A, NR1D1, STON1, APOBEC3G, CLOCK, SYT8, FAM222B, ZFYVE27, PARP9, CYP24A1,
SMN1, TMEM25, PCBP2, SPSB2, GALC, BSCL2, LAMTOR1, H3-5, AXL, FNDC3B, NBL1, TNFRSF10C, NR1D2, EIF3C, SCO2, GAS2L1, TSPYL1, FN1, KRT7, BORCS8-MEF2B, PGAP2, DBP, DMAC2L, UPK3B, CALD1,
THBD, SMN2, PPP5C, HDAC9, DDX60, RPS17, YAP1, UBN1, EEF1D, G3BP1, NME4, FXYD3, TEF, H2AJ, APOBEC3D, G0S2, DKK1, TRIM47, UGDH, COL12A1, STX16, AAMDC, TSPAN4, ZNF880, RRM2,
ST3GAL4, CD63, LTBP3, TGM2, ANKZF1, CRAT, ZFAND1, SRI, MCRS1, ZFP62, EIF3CL, RMDN3, SIK1, TEAD2, ETV4, FOS, APOBEC3H, EHD1, SLC25A32, TVP23B, SLC9A8, MTFR2

Set: PMC5892724-fj.201700693R.st1.xlsx-si-CLOCK Vs Scrambled ZT32-Unnamed 1 CLOCK
Study: PMC5892724
